Relations of Homo sapiens OPN3 in curated interaction databases, through Pathway Commons

OPN3 interacts with EIF2B2 (IntAct/BioGRID) [PMID 26186194, 28514442, 33961781]; EIF2B3 (IntAct/BioGRID) [PMID 26186194, 28514442, 33961781]; EIF2B4 (IntAct/BioGRID) [PMID 26186194, 28514442, 33961781]; EIF2B5 (IntAct/BioGRID) [PMID 26186194, 28514442, 33961781]; MC1R (IntAct) [PMID 31097585]; TRIM25 (BioGRID) [PMID 29117863].